Organism: Homo sapiens
Source: miEAA, miRPathDB GO Biological process mature

microRNAs (29):
- hsa-miR-200b-3p
- hsa-miR-200c-3p
- hsa-miR-203a-3p
- hsa-miR-33a-5p
- hsa-miR-495-3p
- hsa-miR-548a-5p
- hsa-miR-548ab
- hsa-miR-548ad-5p
- hsa-miR-548ae-5p
- hsa-miR-548ak
- hsa-miR-548am-5p
- hsa-miR-548ap-5p
- hsa-miR-548aq-5p
- hsa-miR-548ar-5p
- hsa-miR-548as-5p
- hsa-miR-548au-5p
- hsa-miR-548ay-5p
- hsa-miR-548b-5p
- hsa-miR-548bb-5p
- hsa-miR-548c-5p
- hsa-miR-548d-5p
- hsa-miR-548h-5p
- hsa-miR-548i
- hsa-miR-548j-5p
- hsa-miR-548o-5p
- hsa-miR-548w
- hsa-miR-548y
- hsa-miR-559
- hsa-miR-7844-5p

microRNA set: histone H2A-K119 monoubiquitination
